ghrelin receptor binding
Macaca mulatta, Gene Ontology annotations

Binding to a ghrelin receptor.

Identifier: GO:0031768
Synonyms: type 1 growth hormone secretagogue GH-releasing peptide receptor binding
Parent terms: is a G protein-coupled receptor binding
Aspect: molecular function
Evidence codes: IBA biological aspect of ancestor; IEA electronic annotation

Genes annotated directly (1):
- GHRL (ghrelin and obestatin prepropeptide): enables, IBA; IEA
